termination of RNA polymerase I transcription
Xenopus tropicalis, Gene Ontology annotations

A transcription termination process that completes the production of a ribosomal RNA transcript. RNAP I termination requires binding of a terminator protein to specific sequences downstream of the transcription unit.

Identifier: GO:0006363
Synonyms: RNA polymerase I transcription termination; transcription termination from Pol I promoter; transcription termination from RNA polymerase I promoter
Parent terms: is a DNA-templated transcription termination; part of transcription by RNA polymerase I
Aspect: biological process
Evidence codes: IBA biological aspect of ancestor

Genes annotated directly (2):
- cavin1 (caveolae associated protein 1): involved in, IBA
- ttf1 (transcription termination factor, RNA polymerase I): involved in, IBA
